Gene list: GOBP_L_METHIONINE_BIOSYNTHETIC_PROCESS
Species: Homo sapiens
Database: MSigDB 2026.2.Hs, GO biological process
Description: L-methionine biosynthetic process
Exact source: GO:0071265

Members (8):
- BHMT (betaine--homocysteine S-methyltransferase)
- BHMT2 (betaine--homocysteine S-methyltransferase 2)
- MRI1 (methylthioribose-1-phosphate isomerase 1)
- MTHFD1 (methylenetetrahydrofolate dehydrogenase, cyclohydrolase and formyltetrahydrofolate synthetase 1)
- MTHFR (methylenetetrahydrofolate reductase)
- MTR (5-methyltetrahydrofolate-homocysteine methyltransferase)
- MTRR (5-methyltetrahydrofolate-homocysteine methyltransferase reductase)
- NIT2 (nitrilase family member 2)
